negative regulation of gibberellin biosynthetic process
Arabidopsis thaliana, Gene Ontology annotations

Any process that stops, prevents, or reduces the frequency, rate or extent of the chemical reactions and pathways resulting in the formation of gibberellins.

Identifier: GO:0010373
Parent terms: is a regulation of gibberellin biosynthetic process; is a negative regulation of isoprenoid metabolic process; is a negative regulation of lipid biosynthetic process; is a negative regulation of small molecule metabolic process
Regulates: negatively regulates gibberellin biosynthetic process
Aspect: biological process
Evidence codes: IMP mutant phenotype

Genes annotated directly (2):
- FUS3 (AP2/B3-like transcriptional factor family protein): acts upstream of or within, IMP PMID:15363412 | involved in, IMP PMID:15363412
- MYB62 (myb domain protein 62): involved in, IMP PMID:19529828
